Organism: Homo sapiens
Source: miEAA, miRTarBase mature

microRNAs (4):
hsa-let-7b-5p, hsa-miR-197-3p, hsa-miR-92a-3p, hsa-miR-92b-3p

microRNA set: IARS2
